GO0043117 positive regulation of vascular permeability
Homo sapiens, miEAA, miRWalk GO mature

microRNAs (48):
- hsa-miR-101-3p
- hsa-miR-106a-5p
- hsa-miR-106b-5p
- hsa-miR-107
- hsa-miR-125a-5p
- hsa-miR-126-3p
- hsa-miR-128-3p
- hsa-miR-133a-3p
- hsa-miR-134-5p
- hsa-miR-140-5p
- hsa-miR-145-5p
- hsa-miR-147a
- hsa-miR-150-5p
- hsa-miR-155-5p
- hsa-miR-15a-5p
- hsa-miR-15b-5p
- hsa-miR-16-5p
- hsa-miR-17-5p
- hsa-miR-192-5p
- hsa-miR-195-5p
- hsa-miR-200b-3p
- hsa-miR-200c-3p
- hsa-miR-205-5p
- hsa-miR-20a-5p
- hsa-miR-20b-5p
- hsa-miR-21-5p
- hsa-miR-29b-3p
- hsa-miR-29c-3p
- hsa-miR-302d-3p
- hsa-miR-330-3p
- hsa-miR-335-5p
- hsa-miR-346
- hsa-miR-34a-5p
- hsa-miR-34b-3p
- hsa-miR-34b-5p
- hsa-miR-361-5p
- hsa-miR-372-3p
- hsa-miR-373-3p
- hsa-miR-378a-3p
- hsa-miR-383-5p
- hsa-miR-424-5p
- hsa-miR-484
- hsa-miR-503-5p
- hsa-miR-504-5p
- hsa-miR-520g-3p
- hsa-miR-520h
- hsa-miR-9-5p
- hsa-miR-93-5p
